regulation of striated muscle tissue development
Homo sapiens, Gene Ontology annotations

Any process that modulates the frequency, rate or extent of striated muscle development.

Identifier: GO:0016202
Parent terms: is a regulation of muscle organ development; is a regulation of muscle tissue development
Regulates: regulates striated muscle tissue development
Child terms with annotated genes: negative regulation of striated muscle tissue development (8); positive regulation of striated muscle tissue development (14); regulation of skeletal muscle tissue development (16); regulation of cardiac muscle tissue development (3)
Aspect: biological process
Evidence codes: IEA electronic annotation; ISS sequence or structural similarity; NAS non-traceable author statement

Genes annotated directly (3):
- MTPN (myotrophin): involved in, NAS PMID:12031792
- TGFB1 (transforming growth factor beta 1): involved in, ISS
- RPL3L (ribosomal protein L3 like): involved in, IEA

Further genes annotated to more specific terms (23):
- SHOX2 (SHOX homeobox 2)
- MRTFB (myocardin related transcription factor B)
- MEGF10 (multiple EGF like domains 10)
- LMOD3 (leiomodin 3)
- MYOG (myogenin)
- SIRT2 (sirtuin 2)
- WNT3A (Wnt family member 3A)
- MYOD1 (myogenic differentiation 1)
- IGF2 (insulin like growth factor 2)
- JPH2 (junctophilin 2)
- FGF3 (fibroblast growth factor 3)
- MYF5 (myogenic factor 5)
- ACTN3 (actinin alpha 3)
- SOX15 (SRY-box transcription factor 15)
- DLL1 (delta like canonical Notch ligand 1)
- BMP4 (bone morphogenetic protein 4)
- NACA (nascent polypeptide associated complex subunit alpha)
- MEF2C (myocyte enhancer factor 2C)
- MYF6 (myogenic factor 6)
- FGF8 (fibroblast growth factor 8)
- CTNNB1 (catenin beta 1)
- USP19 (ubiquitin specific peptidase 19)
- TWIST1 (twist family bHLH transcription factor 1)
